Organism: Homo sapiens
Source: Harmonizome dataset HPO Gene-Disease Associations
Set type: phenotype
Association: gene-phenotype associations by mapping disease genes to disease phenotypes
Measurement: association by data aggregation

Genes (126):
SIX6 PEX14 SNRPN SCNN1A MT-ND5 KCNJ5 LHX4 SEMA3E CYP11B2 CDKN2C CRH BMP4 SCNN1G HSD3B2 CLCNKA HESX1 HBB GMPPA TBC1D7 PROP1 PEX12 WNT3 PEX5 CYP11A1 VAMP7
NSDHL ZMPSTE24 GK NDE1 WT1 SDHD H19 RBM28 MT-TF CDKN2B PDE11A MKS1 NR5A1 PEX19 WASHC5 MDM2 PRKAR1A NR3C2 IDH2 GLI3 MCM4 CCDC22 SIX3 PEX13 NDN
MT-TS2 POLR1C CILK1 PEX3 NR0B1 TBX19 NSD1 CDKN1C CDKN1B PEX6 KCNQ1OT1 MT-ND6 PCSK1 LMNA TCTN3 TCOF1 PTEN NFKB2 VANGL2 SDHB MT-TQ BSND PDE8B WNT4 CLCNKB
MT-CO1 CHEK2 GIP PEX16 SDHC KCNJ10 CYP11B1 APC MT-ND4 KCNJ1 ABCD1 AAAS WWOX PEX26 CDKN1A ANTXR2 PEX2 LIPA TP53 AIRE MAP3K1 OCRL GATA4 CHD7 ARMC5
HSD11B2 PEX10 MT-CO3 IDH1 SCNN1B MT-TW HSD17B4 TNXB PEX11B HYLS1 PRKACA SLC26A3 RET MT-CO2 MT-TH POLR1D MTHFR MEN1 GNAS POR SRY SLC12A1 MT-TL1 MT-TS1 MT-ND1
PEX1

Set: abnormality of the adrenal glands
Abnormality of the adrenal glands, i.e., of the endocrine glands located at the top of the kindneys. (Human Phenotype Ontology, HP_0000834)
Link: http://compbio.charite.de/hpoweb/showterm?id=HP:0000834
